# Met (Methoprene-tolerant)

Organism: Drosophila melanogaster
Source: TFLink, small- and large-scale evidence

Targets (35):
- aay (astray)
- BcDNA.GH06717
- Best2 (Bestrophin 2)
- CG13016 (uncharacterized protein)
- CG13018 (uncharacterized protein)
- CG13390 (uncharacterized protein)
- CG13390-RA
- CG17294 (uncharacterized protein)
- CG2930 (uncharacterized protein)
- CG3437 (uncharacterized protein)
- CG3552 (uncharacterized protein)
- CG4496 (uncharacterized protein)
- CG4658 (uncharacterized protein)
- CG5846 (uncharacterized protein)
- cnk (connector enhancer of ksr)
- Coq3 (Coenzyme Q3)
- Cyp6t1 (Cytochrome P450 6t1)
- Eno (Enolase)
- Fkbp14 (FK506-binding protein 14)
- Gcn5 (Gcn5 acetyltransferase)
- kal-1-RA
- Kal1 (Kallmann syndrome 1)
- l(2)k01209 (lethal (2) k01209)
- Lon (Lon protease)
- Lpin (Lipin)
- Msr-110 (Msr-110)
- Msr-110-RC
- PIG-F (Phosphatidylinositol glycan anchor biosynthesis class F)
- Pld3 (Phospholipase D family member 3)
- RpS3A (Ribosomal protein S3A)
- Rrp40 (Ribosomal RNA processing 40)
- Sk2 (Sphingosine kinase 2)
- Sox102F (Sox102F)
- ver (verrocchio)
- yin (yin)
